# cellular response to dexamethasone stimulus

Organism: Gallus gallus
Source: Gene Ontology annotations
Aspect: biological process
Evidence codes: IBA biological aspect of ancestor; IDA direct assay; IEA electronic annotation; IEP expression pattern

Any process that results in a change in state or activity of a cell (in terms of movement, secretion, enzyme production, gene expression, etc.) as a result of a dexamethasone stimulus.

Genes annotated directly (2):
- PCK1 (phosphoenolpyruvate carboxykinase 1): involved in, IDA PMID:2918403; IEP PMID:8399801; IBA; IEA
- PCK2 (phosphoenolpyruvate carboxykinase 2, mitochondrial): involved in, IEP PMID:8399801; IEA; IBA

Genes annotated directly: involved in, IEA (4):
A0A8V0ZGA5, AQP1, NR3C1, TFAP4

Identifier: GO:0071549
Parent terms: is a cellular response to glucocorticoid stimulus; is a response to dexamethasone; is a cellular response to ketone
